Organism: Rattus norvegicus
Source: Rat Genome Database disease ontology annotations
Evidence codes: ISO sequence orthology; ISS sequence or structural similarity

Genes annotated directly (1):
- Rpl11 (ribosomal protein L11): ISO from CTD; ISO from OMIM; ISO from ClinVar PMID:16199547; 7 more

Disease: Diamond-Blackfan anemia 7
A Diamond-Blackfan anemia that has material basis in heterozygous mutation in the RPL11 gene on chromosome 1p36.11.
Identifier: DOID:0111878
Synonyms: DBA7; RPL11-related Diamond-Blackfan anemia
Parent terms: is a autosomal dominant disease; is a Diamond-Blackfan anemia
